Organism: Rattus norvegicus
Source: Gene Ontology annotations
Aspect: biological process
Evidence codes: IEA electronic annotation; ISO sequence orthology

Genes annotated directly (5):
- Gstm1 (glutathione S-transferase mu 1): involved in, ISO
- Gstm2 (glutathione S-transferase mu 2): involved in, ISO
- Gstm4 (glutathione S-transferase mu 4): acts upstream of or within, ISO
- Gstm5 (glutathione S-transferase, mu 5): involved in, IEA; ISO
- Gstm7 (glutathione S-transferase, mu 7): involved in, IEA

GO term: nitrobenzene metabolic process
The chemical reactions and pathways involving nitrobenzene (nitrobenzol), a derivative of benzene with an NO2 group attached to the ring. It is a yellow aromatic liquid used in perfumery and manufactured in large quantities in the preparation of aniline.
Identifier: GO:0018916
Synonyms: nitrobenzene metabolism
Parent terms: is a benzene-containing compound metabolic process
